GO term: protein localization to paranode region of axon
Species: Macaca mulatta
Database: Gene Ontology annotations
Description: A cellular protein localization process in which a protein is transported to, or maintained at, the paranode region of an axon.
Identifier: GO:0002175
Synonyms: protein localisation to paranode region of axon
Parent terms: is a protein localization to axon
Aspect: biological process
Evidence codes: IEA electronic annotation

Genes annotated directly (2):
- CNTNAP1 (contactin associated protein 1): involved in, IEA
- UGT8 (UDP glycosyltransferase 8): involved in, IEA
